# negative regulation of vascular associated smooth muscle cell differentiation involved in phenotypic switching (GO:1905931)

Organism: Mus musculus
Source: miEAA, GO Annotations indirect mature

microRNAs (4):
mmu-miR-126a-3p, mmu-miR-148a-3p, mmu-miR-148b-3p, mmu-miR-152-3p
